Organism: Canis lupus familiaris
Source: Gene Ontology annotations
Aspect: biological process
Further genes annotated only to more specific terms: 619
Evidence codes: IEA electronic annotation

Genes annotated directly (1):
- GRP (gastrin releasing peptide): involved in, IEA

GO term: response to external biotic stimulus
Any process that results in a change in state or activity of a cell or an organism (in terms of movement, secretion, enzyme production, gene expression, etc.) as a result of an external biotic stimulus, an external stimulus caused by, or produced by living things.
Identifier: GO:0043207
Parent terms: is a response to external stimulus; is a response to biotic stimulus
Child terms with annotated genes: response to molecule of bacterial origin (124); response to molecule of fungal origin (2); response to other organism (619); detection of external biotic stimulus (10)
